Gene list: ZBTB10
Species: Homo sapiens
Database: Enrichr library BioPlex 2017
Set type: proteins that physically interact with the named protein or belong to its complex
Resource: http://bioplex.hms.harvard.edu/

Genes (14):
- LACC1 (laccase domain multifunctional purine nucleosidase 1)
- PDLIM7 (PDZ and LIM domain 7)
- ZNF576 (zinc finger protein 576)
- ZNF232 (zinc finger protein 232)
- XAGE1A (X antigen family member 1A)
- HPS1 (HPS1 biogenesis of lysosomal organelles complex 3 subunit 1)
- PRICKLE3 (prickle planar cell polarity protein 3)
- ZNF169 (zinc finger protein 169)
- SPATA20 (spermatogenesis associated 20)
- KLHL29 (kelch like family member 29)
- RHPN1 (rhophilin Rho GTPase binding protein 1)
- RFPL4B (ret finger protein like 4B)
- ZBTB46 (zinc finger and BTB domain containing 46)
- BATF3 (basic leucine zipper ATF-like transcription factor 3)
